Transcription factor: ZNF605 (zinc finger protein 605)
Species: Homo sapiens
Database: ChEA3, ARCHS4 co-expression library
Content: the 300 genes whose expression follows the factor's most closely across public RNA-seq samples

Co-expressed genes (300):
FAM221A, ZNF793, ZBTB8B, CA5A, SLC35E3, ZNF891, ZNF554, ZBTB8A, ZNF556, CCDC122, MCF2L2, MPV17L, TLCD2, TSLIG3C, ADAMTSL3, NPFFR1, PCDHA4, KIR3DX1, ZNF665, ZNF713, ZNF506, TCF23, RPS6KA5, GTF2IRD2, AP4S1,
RILPL1, HCAR1, ZNF431, PKD1L2, TMEM212, INTU, ZNF382, HERC2P5, HERC2P8, ZNF774, RPAP2, TRIM73, ZNF850, SLC9A4, LRRC57, ORC4, SZRD1, ACBD7, FAM228B, WTIP, ZNF26, ZNF674, ZNF445, AGO3, GEMIN6,
TCEANC2, CNKSR3, CFAP69, ASPA, ZNF785, C5AR2, ASB3, HNRNPA1P54, FAM227A, ZNF8, FRK, ODF2L, SHISA9, TMEM192, TRIM72, HTN1, OR7D2, OLA1P3, MORN3, ZNF716, NMNAT1, ACOT11, PGBD4, MIPOL1, TMEM266,
APH1A, U2AF2, PCDHB1, WDPCP, ABCA9, MGAT4C, SLC25A16, ISY1-RAB43, RNFT2, ZNF383, CATSPERG, ZNF320, KIF6, ZNF70, IZUMO2, CYSLTR1, MRPS17P1, LRRC59, ZNF37BP, WDR1, P2RX5-TAX1BP3, ZNF814, ATP1A4, ZNF471, OPHN1,
KIAA1328, METTL21A, PCDHGA6, RAB35, PPP5D1P, CCDC30, GABPB2, UPF1, FBXO48, GK5, FSIP2, NUCB1, BCAS4, SLC14A2, LINC02210, GANAB, GPR137C, SPATA6L, RAB5C, PCBD2, ZNF562, RAB1B, SPINK9, MOGS, ZNF667,
MAB21L3, PSPN, ASTN2, SPIRE2, NUGGC, KCNB1, EFCAB12, XPNPEP3, GALR1, ZNF587, MYLK3, ADGRD2, PXMP4, ZNF829, TRMT9B, SDF4, KCNV1, ZDHHC15, GNB2, PDE11A, NEDD4, FGF13, USP8, HYKK, XKR4,
CCDC125, ABCC9, PCDHA9, SCAND2P, EIF4H, GTF2IP7, TMEM105, ZNF37A, ZKSCAN3, TRAF7, NCMAP, CFAP92, PDZD7, C2CD3, DMAC2L, FOXL2NB, CNR2, CCDC90B, FLII, PDE4C, CYB5R5, GLB1L3, CHRNA7, CCNB3P1, SH2D3A,
CLN5, TIGD1, NOS1, TMEM213, MAGI2, ZBTB25, PAAF1, NPAP1, GNRHR2, OPRD1, TOGARAM2, XKR9, ZSCAN30, CYP27C1, DRAXIN, SEC61A1, SUZ12P1, RBM22P2, OLA1P2, NSRP1, CFAP54, PRR19, MOGAT3, RPAIN, PLA2G4C,
CA5B, EFCAB6, WFDC1, IFT38, TTC7B, CCDC169, FBXL20, FBXO15, PCDHGA8, SLC27A5, SLC36A2, GLIPR1L2, HNRNPL, TMC2, NXNL2, CDKL5, ZNF264, GRAMD4P3, PPP6R1, KCTD19, CCDC144A, USP5, PES1, DISP2, KCNE4,
ZFP14, STMND1, OPA3, PDCD6IPP2, P4HB, SPRYD4, PRPF19, RPN1, CROCCP3, DNAL1, ZC3H8, PTGR2, IFT22, ZNF273, CYP46A1, MTO1, INO80C, DAPK2, ADAM32, TCAF2, GSTO2, ZNF19, NELFB, NEK5, IRGQ,
ATXN7L3, ZNF557, CSPG4P12, IDO2, RPP14, MINK1, ZBTB3, CEACAM22P, HELB, PLEKHD1, CPT1C, TCTN1, SFXN2, HYPK, ZNF726, NACC1, KPNA5, CEP112, DAND5, TSPAN10, CORO1B, ZNF519, ATP9B, TMED9, SLC26A8,
METTL2B, SFT2D2, HDGF, TPD52L2, ZNF385C, PRKCSH, ZNF791, EIF5A, USHBP1, SLC35A3, MAS1, RASGRP3, ZNF675, MTND4P30, MARVELD3, ZNF626, SMARCD2, SMIM31, KCNG4, PKM, POLN, EIF4G1, HDAC1, GPR82, ADAMTS4
